Gene list: microphthalmia
Species: Homo sapiens
Database: Harmonizome dataset GeneRIF Biological Term Annotations
Set type: biological term
Association: gene-biological term associations from literature-supported statements describing functions of genes
Measurement: association by literature curation

Genes (27):
ALDH1A3, ALX1, AXL, C12orf57, COX7B, CRYBA4, DMBX1, FNBP4, FOXE3, GDF6, HCCS, HMGB3, MITF, NAA10, OTX2, PAX6, PRSS56, SKI, SNX3, SOX2, STRA6, TENM3, TFE3, TFEB, TMX3,
VSX2, ZEB2
